# epithelial-mesenchymal cell signaling

Organism: Rattus norvegicus
Source: Gene Ontology annotations
Aspect: biological process
Evidence codes: ISO sequence orthology

Any process that results in the transfer of information from an epithelial cell to a mesenchymal cell where it is interpreted.

Genes annotated directly: acts upstream of or within, ISO (4):
Bmp4, Shh, Smo, Wnt6

Further genes annotated to more specific terms (1):
- Pdgfa (platelet derived growth factor subunit A)

Identifier: GO:0060684
Synonyms: epithelial-mesenchymal cell signalling
Parent terms: is a cell-cell signaling
Child terms with annotated genes: regulation of branching involved in salivary gland morphogenesis by epithelial-mesenchymal signaling (1); epithelial-mesenchymal signaling involved in prostate gland development (1)
